Organism: Drosophila melanogaster
Source: FlyEnrichr library GO Biological Process GeneRIF Predicted zscore
Set type: genes predicted for the term from their co-expression with genes already linked to it

Genes (28):
- cnk (connector enhancer of ksr)
- Dcr-1 (Dicer-1)
- disp (dispatched)
- enok (enoki mushroom)
- fs(1)h (female sterile (1) homeotic)
- Ge-1 (Ge-1)
- jub (Ajuba LIM protein)
- jumu (jumeau)
- Kdm2 (Lysine demethylase 2)
- kto (kohtalo)
- kug (kugelei)
- Map205 (Microtubule-associated protein 205)
- mei-41 (meiotic 41)
- Mi-2 (Mi-2)
- mld (molting defective)
- Nipped-A (Nipped-A)
- Nup98-96 (Nucleoporin 98-96kD)
- Pak3 (Pak3)
- Polr2A (RNA polymerase II subunit A)
- rictor (rapamycin-insensitive companion of Tor)
- rod (rough deal)
- Rok (Rho kinase)
- scny (scrawny)
- Sos (Son of sevenless)
- Spc105R (Spc105-related)
- Src42A (Src oncogene at 42A)
- Sym (Symplekin)
- mTor (mechanistic Target of rapamycin)

Set: actin filament reorganization (GO:0090527)
